Cheyne-Stokes respiration
Homo sapiens, Human Phenotype Ontology gene annotations

An abnormal pattern of respiration characterized by cycles of respiration that are increasingly deeper then shallower with possible periods of apnea. Affected patients may display a 10 to 20 second episode of hypoventilation or apnea, followed by respiration of increased depth and frequency over the course of about one minute. The cycle repeats every 45 seconds to 3 minutes.

Identifier: HP:0012196
Synonyms: Cheyne-Stokes breathing; Periodic respiration
Parent terms: is a Abnormal pattern of respiration

Genes with this phenotype in their diseases (2):
- AARS1 (alanyl-tRNA synthetase 1): leukoencephalopathy, hereditary diffuse, with spheroids 2 (OMIM:619661, 1/2)
- GLS (glutaminase): developmental and epileptic encephalopathy, 71 (OMIM:618328, 1/4)
